Organism: Homo sapiens
Source: Probes & Drugs

Targets (23):
- CYP2D6 (cytochrome P450 family 2 subfamily D member 6 (gene/pseudogene)): biochemical pActivity 5.4
- OPRM1 (opioid receptor mu 1): biochemical pActivity 5.07
- HTT (huntingtin): biochemical pActivity 4.6
- HTR1A (5-hydroxytryptamine receptor 1A): biochemical pActivity 7.84
- CHRM2 (cholinergic receptor muscarinic 2): biochemical pActivity 8.15
- RORC (RAR related orphan receptor C): biochemical pActivity 4.6
- SLC6A4 (solute carrier family 6 member 4): biochemical pActivity 4.74
- TBXA2R (thromboxane A2 receptor): cellular pActivity 4.85
- ADRA1A (adrenoceptor alpha 1A): cellular pActivity 6.92
- LEF: biochemical pActivity 5.0
- DRD1 (dopamine receptor D1): biochemical pActivity 7.26
- SLC6A2 (solute carrier family 6 member 2): biochemical pActivity 6.85
- CYP2C19 (cytochrome P450 family 2 subfamily C member 19): biochemical pActivity 4.8
- DRD3 (dopamine receptor D3): biochemical pActivity 7.3
- SETD7 (SET domain containing 7, histone lysine methyltransferase): biochemical pActivity 5.37
- CHRM1 (cholinergic receptor muscarinic 1): cellular pActivity 7.67
- ADRA2A (adrenoceptor alpha 2A): biochemical pActivity 7.38
- KCNH2 (potassium voltage-gated channel subfamily H member 2): biochemical pActivity 5.41
- ADORA3 (adenosine A3 receptor): biochemical pActivity 4.59
- CYP3A4 (cytochrome P450 family 3 subfamily A member 4): biochemical pActivity 5.0
- HTR2A (5-hydroxytryptamine receptor 2A): biochemical pActivity 8.6
- SLC6A3 (solute carrier family 6 member 3): biochemical pActivity 4.95
- LUXR: biochemical pActivity 4.25

Compound: PIMETHIXENE
